GO term: protein palmitoylation
Species: Homo sapiens
Database: Gene Ontology annotations
Description: The covalent attachment of a palmitoyl group to a protein.
Identifier: GO:0018345
Synonyms: protein amino acid palmitoylation
Parent terms: is a protein lipidation; is a protein acylation
Child terms with annotated genes: peptidyl-L-cysteine S-palmitoylation (14)
Aspect: biological process
Evidence codes: IDA direct assay; IMP mutant phenotype

Genes annotated directly (8):
- SELENOK (selenoprotein K): involved in, IDA PMID:25368151
- ZDHHC23 (zDHHC palmitoyltransferase 23): involved in, IMP PMID:22399288
- ZDHHC7 (zDHHC palmitoyltransferase 7): involved in, IMP PMID:19001095
- GLUL (glutamate-ammonia ligase): involved in, IDA PMID:30158707
- ZDHHC22 (zDHHC palmitoyltransferase 22): involved in, IMP PMID:22399288
- ZDHHC3 (zDHHC palmitoyltransferase 3): involved in, IMP PMID:19001095; IDA PMID:21926431; IDA (part of protein localization to photoreceptor outer segment; occurs in photoreceptor cell; occurs in retina; has output PRCD) PMID:27613864
- ZDHHC5 (zDHHC palmitoyltransferase 5): acts upstream of or within, IDA PMID:22325201
- ZDHHC17 (zDHHC palmitoyltransferase 17): involved in, IMP PMID:24705354

Further genes annotated to more specific terms (12):
CLIP3, GOLGA7, ZDHHC11, ZDHHC12, ZDHHC14, ZDHHC15, ZDHHC18, ZDHHC19, ZDHHC2, ZDHHC21, ZDHHC8, ZDHHC9
